# GO0030274 lim domain binding

Organism: Mus musculus
Source: miEAA, miRWalk GO mature

microRNAs (5):
mmu-miR-124-3p mmu-miR-190a-5p mmu-miR-24-3p mmu-miR-324-3p mmu-miR-758-3p
